Set: keratinocyte differentiation (GO:0030216)
Species: Danio rerio
Database: FishEnrichr library GO Biological Process GeneRIF
Set type: genes linked to the term through PubMed papers that mention both

Genes (12):
- 192346
- foxi3a (forkhead box I3a)
- grhl1 (grainyhead like transcription factor 1)
- grhl3 (grainyhead like transcription factor 3)
- irf6 (interferon regulatory factor 6)
- krt18a.1 (keratin 18a, tandem duplicate 1)
- krt8 (keratin 8)
- smoc2 (SPARC related modular calcium binding 2)
- svep1 (sushi, von Willebrand factor type A, EGF and pentraxin domain containing 1)
- tmprss4a (transmembrane serine protease 4a)
- tp53 (tumor protein p53)
- tp63 (tumor protein p63)
